uridine catabolic process
Homo sapiens, Gene Ontology annotations

The chemical reactions and pathways resulting in the breakdown of uridine, uracil riboside, a ribonucleoside very widely distributed but occurring almost entirely as phosphoric esters in ribonucleotides and ribonucleic acids.

Identifier: GO:0006218
Synonyms: uridine breakdown; uridine catabolism; uridine degradation
Parent terms: is a uridine metabolic process; is a pyrimidine ribonucleoside catabolic process
Aspect: biological process
Evidence codes: IBA biological aspect of ancestor; IDA direct assay; IEA electronic annotation

Genes annotated directly (2):
- UPP1 (uridine phosphorylase 1): involved in, IDA PMID:7488099; IBA; IEA
- UPP2 (uridine phosphorylase 2): involved in, IDA PMID:12849978; IDA PMID:21855639; IBA; IEA
